microRNA: mmu-let-7e-3p
Species: Mus musculus
Database: DIANA-TarBase v9

Targets supported by HITS-CLIP (30):
- Ash1l (ASH1 like histone lysine methyltransferase)
- Brd8 (bromodomain containing 8)
- Capza2 (capping actin protein of muscle Z-line subunit alpha 2)
- Cav1 (caveolin 1, caveolae protein)
- Ccn2 (cellular communication network factor 2)
- Ckm (creatine kinase, muscle)
- Corin (corin, serine peptidase)
- Cox6a1 (cytochrome c oxidase subunit 6A1)
- Des (desmin)
- Epc1 (enhancer of polycomb homolog 1)
- Gadd45b (growth arrest and DNA-damage-inducible 45 beta)
- Gatad2b (GATA zinc finger domain containing 2B)
- Kpnb1 (karyopherin subunit beta 1)
- Larp1 (La ribonucleoprotein 1, translational regulator)
- Lrrc58 (leucine rich repeat containing 58)
- Mcl1 (myeloid cell leukemia sequence 1)
- Me1 (malic enzyme 1, NADP(+)-dependent, cytosolic)
- Mylk4 (myosin light chain kinase family, member 4)
- Myo18b (myosin XVIIIb)
- Pdlim5 (PDZ and LIM domain 5)
- Pip4p2 (phosphatidylinositol-4,5-bisphosphate 4-phosphatase 2)
- Plekhm2 (pleckstrin homology and RUN domain containing M2)
- Psap (prosaposin)
- Slc25a13 (solute carrier family 25 (mitochondrial carrier, adenine nucleotide translocator), member 13)
- Tmx1 (thioredoxin-related transmembrane protein 1)
- Trp53inp1 (transformation related protein 53 inducible nuclear protein 1)
- Ube4b (ubiquitination factor E4B)
- Usp28 (ubiquitin specific peptidase 28)
- Zbtb20 (zinc finger and BTB domain containing 20)
- Zc3h14 (zinc finger CCCH type containing 14)
